# acrosome

Organism: Homo sapiens
Source: Harmonizome dataset GeneRIF Biological Term Annotations
Set type: biological term
Association: gene-biological term associations from literature-supported statements describing functions of genes
Measurement: association by literature curation

A structure in the head of a spermatozoon that contains acid hydrolases, and is concerned with the breakdown of the outer membrane of the ovum during fertilization. It lies just beneath the plasma membrane and is derived from the lysosome. (Gene Ontology, GO_0001669)

Genes (35):
- ARHGDIA (Rho GDP dissociation inhibitor alpha)
- AZGP1 (alpha-2-glycoprotein 1, zinc-binding)
- CATSPER1 (cation channel sperm associated 1)
- CHRNA7 (cholinergic receptor nicotinic alpha 7 subunit)
- CNR1 (cannabinoid receptor 1)
- CRISP2 (cysteine rich secretory protein 2)
- EGFR (epidermal growth factor receptor)
- EPPIN (epididymal peptidase inhibitor)
- GABBR1 (gamma-aminobutyric acid type B receptor subunit 1)
- GSN (gelsolin)
- LRPAP1 (LDL receptor related protein associated protein 1)
- MORN2 (MORN repeat containing 2)
- NAPA (NSF attachment protein alpha)
- PAEP (progestagen associated endometrial protein)
- PDIA3 (protein disulfide isomerase family A member 3)
- PLCZ1 (phospholipase C zeta 1)
- PRND (prion like protein doppel)
- PTPN1 (protein tyrosine phosphatase non-receptor type 1)
- RAB27A (RAB27A, member RAS oncogene family)
- RAB3A (RAB3A, member RAS oncogene family)
- RAPGEF3 (Rap guanine nucleotide exchange factor 3)
- RXFP1 (relaxin family peptide receptor 1)
- SERPINA6 (serpin family A member 6)
- SLPI (secretory leukocyte peptidase inhibitor)
- SPACA4 (sperm acrosome associated 4)
- SPAG8 (sperm associated antigen 8)
- SPATA16 (spermatogenesis associated 16)
- SPATA9 (spermatogenesis associated 9)
- SRC (SRC proto-oncogene, non-receptor tyrosine kinase)
- TEX101 (testis expressed 101)
- VEGFA (vascular endothelial growth factor A)
- ZP3 (zona pellucida glycoprotein 3)
- ZP4 (zona pellucida glycoprotein 4)
- ZPBP (zona pellucida binding protein)
- ZPBP2 (zona pellucida binding protein 2)
